Curated Gene Ontology annotations of one organism
Evidence codes: EXP inferred from experiment

homoserine O-acetyltransferase activity (molecular function, GO:0004414)
- metXA (Homoserine O-acetyltransferase): enables, EXP PMID:28581482

Organism: Methanobacterium formicicum DSM 3637
